Organism: Homo sapiens
Source: MSigDB 2026.2.Hs, GO biological process

Members (24):
CDC45, CDC6, CDC7, CDT1, CLSPN, DBF4, DNA2, DONSON, HUS1, HUS1B, MDC1, NAE1, RAD17, RAD9A, RAD9B, RFC2, RFC3, RFC4, RFC5, TICRR, TIMELESS, TIPIN, TOPBP1, ZNF830

Gene list: GOBP_DNA_REPLICATION_CHECKPOINT_SIGNALING
DNA replication checkpoint signaling
Exact source: GO:0000076
